Organism: Rattus norvegicus
Source: miRDB v6.0
Method: targets predicted by MirTarget, scored from 50 to 100; a score above 80 is most likely real

Predicted targets, score 80 to 90 (15):
Akap6, Btbd7, Cd24, Gng12, Hint3, Hnrnpu, Iqsec3, Ly49s4, Mettl15, Ppp1r13b, Pptc7, Prr16, Robo2, Slitrk1, Tmem156

Predicted targets, score 90 to 100 (5):
C1h6orf120, Ehmt1, Enc1, Mpped1, Nup153

microRNA: rno-miR-31b
